Organism: Homo sapiens
Source: miEAA, NPInter mature

microRNAs (1):
- hsa-miR-106a-3p

microRNA set: CDKN2B-AS1
